# protein dimerization activity

Organism: Candida dubliniensis CD36
Source: Gene Ontology annotations
Aspect: molecular function
Evidence codes: IEA electronic annotation

The formation of a protein dimer, a macromolecular structure consists of two noncovalently associated identical or nonidentical subunits.

Genes annotated directly: enables, IEA (17):
RPB11, RPC40, RLM1, MCM1, TYE7, TRY6, RTG3, CHS5, HOM2, RPC19, CD36_45240, CPH2, RTG1, HMS1, CBF1, INO4, PHO4

Further genes annotated to more specific terms (37):
CD36_03940 CD36_07330 CD36_12020 CD36_23010 CD36_24680 CD36_28750 CD36_29190 CD36_35175 CD36_53560 CD36_81660 CD36_83920 CD36_86790 CSE4 DPB4 GPD1 GPD2 HAP3 HAP31 HAP5 HFL1 HFL2 HHF1 HHF22 HHT1 HHT2
HHT21 HTA1 HTA2 HTA3 HTB1 MGE1 NCB2 SPT3 SPT7 TAF19 TAF60 TBF1

Identifier: GO:0046983
Parent terms: is a protein binding
Child terms with annotated genes: protein homodimerization activity (4); protein heterodimerization activity (33)
